Organism: Mus musculus
Source: miEAA, miRTarBase mature

microRNAs (4):
mmu-miR-1190, mmu-miR-1894-5p, mmu-miR-3971, mmu-miR-763

microRNA set: Kcnt1
